microRNA set: GO0008270 zinc ion binding
Species: Rattus norvegicus
Database: miEAA, miRWalk GO mature

microRNAs (22):
rno-miR-1-3p rno-miR-124-3p rno-miR-125a-5p rno-miR-127-3p rno-miR-132-3p rno-miR-134-5p rno-miR-146a-5p rno-miR-18a-5p rno-miR-200a-3p rno-miR-200b-3p rno-miR-200c-3p rno-miR-23a-3p rno-miR-23b-3p rno-miR-27a-3p rno-miR-27b-3p rno-miR-290 rno-miR-292-5p rno-miR-29b-3p rno-miR-31a-5p rno-miR-338-3p rno-miR-429 rno-miR-664-3p
